viable (part 28 of 28)
Candida albicans SC5314, Candida Genome Database phenotype annotations

The ability to grow under standard growth conditions. For S. cerevisiae, this means that visible colonies are formed from single cells on complete glucose medium (YPD) plates at 30 deg C under normal atmospheric conditions.

Identifier: APO:0000113
Parent terms: is a essentiality
Child terms with annotated genes: viable (caspofungin) (8); viable (L-lysine) (1); viable (fluconazole) (1); viable (adenine) (1)
Aspect: observable

Genes whose perturbation gives this phenotype, continued:
- CAALFM_C702010CA: null, heterozygous diploid, large-scale survey PMID:17604452; null, haploid, large-scale survey, synthetic complete medium (SDC), 30 deg PMID:30377286
- CAALFM_C401650CA: null, heterozygous diploid, large-scale survey PMID:17604452
- CAALFM_C403090WA: null, heterozygous diploid, large-scale survey PMID:17604452
- CAALFM_C104150CA: null, homozygous diploid, systematic mutation set PMID:20543849; null, haploid, large-scale survey, synthetic complete medium (SDC), 30 deg PMID:30377286
- CAALFM_C106540CA: null, heterozygous diploid, large-scale survey PMID:17604452
- HLJ1 (type I HSP40 co-chaperone): null, haploid, large-scale survey, synthetic complete medium (SDC), 30 deg PMID:30377286; repressible, homozygous diploid, large-scale survey, under repressive conditions PMID:34764269; null, heterozygous diploid, large-scale survey PMID:17604452
- CAALFM_C406810CA: null, heterozygous diploid, large-scale survey PMID:17604452
- PLC1: repressible, heterozygous diploid, classical genetics PMID:16207920; null, heterozygous diploid, classical genetics PMID:16207920; null, heterozygous diploid, large-scale survey PMID:17604452
- CSP37: null, haploid, large-scale survey, synthetic complete medium (SDC), 30 deg PMID:30377286; null, homozygous diploid, classical genetics, wild-type growth rate PMID:9244249
- CDS1: null, heterozygous diploid, large-scale survey PMID:17604452; null, heterozygous diploid, classical genetics, heterozygous transposon insertion PMID:12773383
- CCR4: null, homozygous diploid, classical genetics PMID:21299651; null, heterozygous diploid, large-scale survey PMID:17604452; null, heterozygous diploid, classical genetics, heterozygous transposon insertion PMID:12773383
- CAALFM_C112110CA: null, haploid, large-scale survey, synthetic complete medium (SDC), 30 deg PMID:30377286
- RFC3: null, heterozygous diploid, large-scale survey PMID:17604452
- CAALFM_C114200WA: null, heterozygous diploid, large-scale survey PMID:17604452; null, haploid, large-scale survey, synthetic complete medium (SDC), 30 deg PMID:30377286; null, homozygous diploid, systematic mutation set PMID:20543849
- RPL12: null, heterozygous diploid, large-scale survey PMID:17604452
- HNM4: null, haploid, large-scale survey, synthetic complete medium (SDC), 30 deg PMID:30377286; null, heterozygous diploid, large-scale survey PMID:17604452
- CAALFM_C700220WA: null, haploid, large-scale survey, synthetic complete medium (SDC), 30 deg PMID:30377286
- KTI12: null, haploid, large-scale survey, synthetic complete medium (SDC), 30 deg PMID:30377286; null, heterozygous diploid, large-scale survey PMID:17604452
- FGR39: null, homozygous diploid, classical genetics PMID:31239372; null, haploid, large-scale survey, synthetic complete medium (SDC), 30 deg PMID:30377286
- CAALFM_C405200CA: null, haploid, large-scale survey, synthetic complete medium (SDC), 30 deg PMID:30377286
- NBP2: null, haploid, large-scale survey, synthetic complete medium (SDC), 30 deg PMID:30377286; null, homozygous diploid, classical genetics PMID:20383711
- CAALFM_C302340WA: null, haploid, large-scale survey, synthetic complete medium (SDC), 30 deg PMID:30377286
- CAALFM_C110360CA: null, haploid, large-scale survey, synthetic complete medium (SDC), 30 deg PMID:30377286; null, heterozygous diploid, large-scale survey PMID:17604452
- YPT72: null, homozygous diploid, classical genetics PMID:19364843; repressible, homozygous diploid, large-scale survey, under repressive conditions PMID:34764269; null, haploid, large-scale survey, synthetic complete medium (SDC), 30 deg PMID:30377286; 2 more
- SET1: null, heterozygous diploid, large-scale survey PMID:17604452; null, heterozygous diploid, classical genetics PMID:16629671; null, haploid, large-scale survey, synthetic complete medium (SDC), 30 deg PMID:30377286; 2 more
- YWP1: repressible, homozygous diploid, large-scale survey, under repressive conditions PMID:34764269; null, haploid, large-scale survey, synthetic complete medium (SDC), 30 deg PMID:30377286; null, homozygous diploid, systematic mutation set PMID:20543849; 4 more
- ERG24: null, heterozygous diploid, large-scale survey PMID:17604452; null, homozygous diploid, classical genetics PMID:11897574; repressible, heterozygous diploid, large-scale survey, one allele is deleted and the other is placed under repressible Tet promoter PMID:14507372
- PAM16: null, heterozygous diploid, large-scale survey PMID:17604452
- BRE5: null, haploid, large-scale survey, synthetic complete medium (SDC), 30 deg PMID:30377286
- TAF7: null, heterozygous diploid, large-scale survey PMID:17604452
- CAALFM_C307370WA: null, haploid, large-scale survey, synthetic complete medium (SDC), 30 deg PMID:30377286
- DFG16: null, haploid, large-scale survey, synthetic complete medium (SDC), 30 deg PMID:30377286; null, heterozygous diploid, classical genetics PMID:15879523; null, homozygous diploid, classical genetics PMID:15879523; 1 more
- CUE5: null, heterozygous diploid, large-scale survey PMID:17604452; null, haploid, large-scale survey, synthetic complete medium (SDC), 30 deg PMID:30377286
- CAALFM_C400070CA: null, haploid, large-scale survey, synthetic complete medium (SDC), 30 deg PMID:30377286
- SFP1: null, haploid, large-scale survey, synthetic complete medium (SDC), 30 deg PMID:30377286; null, heterozygous diploid, large-scale survey PMID:17604452; null, homozygous diploid, classical genetics PMID:26087243
- HOT1: null, homozygous diploid, classical genetics PMID:28369931; null, haploid, large-scale survey, synthetic complete medium (SDC), 30 deg PMID:30377286
- ADE4: null, heterozygous diploid, large-scale survey PMID:17604452; repressible, homozygous diploid, large-scale survey, under repressive conditions PMID:34764269
- CAALFM_C104430CA: null, haploid, large-scale survey, synthetic complete medium (SDC), 30 deg PMID:30377286
- ZCF39: null, homozygous diploid, classical genetics PMID:19463063; null, homozygous diploid, classical genetics PMID:22073120; null, homozygous diploid, classical genetics, insertion mutant, independent BWP17 and SN152 deletion mutants also tested PMID:22359502; 3 more
- KRE62: null, homozygous diploid, systematic mutation set PMID:20543849; null, heterozygous diploid, large-scale survey PMID:17604452; null, haploid, large-scale survey, synthetic complete medium (SDC), 30 deg PMID:30377286
- CAALFM_C206080CA: null, haploid, large-scale survey, synthetic complete medium (SDC), 30 deg PMID:30377286; null, heterozygous diploid, large-scale survey PMID:17604452
- HBR1: null, haploid, large-scale survey, synthetic complete medium (SDC), 30 deg PMID:30377286; null, heterozygous diploid, large-scale survey PMID:17604452
- CAALFM_C401340WA: null, haploid, large-scale survey, synthetic complete medium (SDC), 30 deg PMID:30377286; repressible, homozygous diploid, large-scale survey, under repressive conditions PMID:34764269
- NAR1: null, heterozygous diploid, large-scale survey PMID:17604452
- CAALFM_C501530CA: repressible, homozygous diploid, large-scale survey, under repressive conditions PMID:34764269
- NUP60: null, homozygous diploid, systematic mutation set PMID:14663094; null, haploid, large-scale survey, synthetic complete medium (SDC), 30 deg PMID:30377286
- CAALFM_C106510CA: null, heterozygous diploid, large-scale survey PMID:17604452; null, haploid, large-scale survey, synthetic complete medium (SDC), 30 deg PMID:30377286
- UGA2: null, heterozygous diploid, large-scale survey PMID:17604452; null, haploid, large-scale survey, synthetic complete medium (SDC), 30 deg PMID:30377286; null, homozygous diploid, systematic mutation set PMID:14663094
- SRG1: null, heterozygous diploid, large-scale survey PMID:17604452; null, heterozygous diploid, classical genetics, heterozygous transposon insertion PMID:12773383; null, haploid, large-scale survey, synthetic complete medium (SDC), 30 deg PMID:30377286
- CAALFM_C200510WA: null, haploid, large-scale survey, synthetic complete medium (SDC), 30 deg PMID:30377286
- CAALFM_C102830WA: null, haploid, large-scale survey, synthetic complete medium (SDC), 30 deg PMID:30377286
- CAALFM_C200320WA: repressible, homozygous diploid, large-scale survey, under repressive conditions PMID:34764269; null, haploid, large-scale survey, synthetic complete medium (SDC), 30 deg PMID:30377286
- SOD6: null, homozygous diploid, classical genetics PMID:19019164; null, homozygous diploid, classical genetics PMID:18765290; null, haploid, large-scale survey, synthetic complete medium (SDC), 30 deg PMID:30377286; 1 more
- TAF19: null, heterozygous diploid, large-scale survey PMID:17604452
- FRE7: null, haploid, large-scale survey, synthetic complete medium (SDC), 30 deg PMID:30377286
- PGA16: repressible, homozygous diploid, large-scale survey, under repressive conditions PMID:34764269; null, haploid, large-scale survey, synthetic complete medium (SDC), 30 deg PMID:30377286; null, homozygous diploid, classical genetics PMID:24610660
- SPR3: null, heterozygous diploid, large-scale survey PMID:17604452; null, haploid, large-scale survey, synthetic complete medium (SDC), 30 deg PMID:30377286; null, homozygous diploid, classical genetics, no apparent phenotype PMID:12181342
- CAALFM_C601470WA: null, haploid, large-scale survey, synthetic complete medium (SDC), 30 deg PMID:30377286
- ECM17: null, haploid, large-scale survey, synthetic complete medium (SDC), 30 deg PMID:30377286
- CAALFM_C109700WA: null, haploid, large-scale survey, synthetic complete medium (SDC), 30 deg PMID:30377286
- RAC1 (Rho family GTPase): null, homozygous diploid, classical genetics PMID:16467473; null, haploid, large-scale survey, synthetic complete medium (SDC), 30 deg PMID:30377286; overexpression, heterozygous diploid, classical genetics PMID:16467473; 2 more
- PRS5: null, haploid, large-scale survey, synthetic complete medium (SDC), 30 deg PMID:30377286; null, heterozygous diploid, large-scale survey PMID:17604452
- SEC7: null, heterozygous diploid, large-scale survey PMID:17604452
- PPR11: null, homozygous diploid, classical genetics PMID:39073444; null, haploid, large-scale survey, synthetic complete medium (SDC), 30 deg PMID:30377286
- CAALFM_C602930WA: null, homozygous diploid, systematic mutation set PMID:14663094; null, haploid, large-scale survey, synthetic complete medium (SDC), 30 deg PMID:30377286
- CAALFM_C100210CA: null, haploid, large-scale survey, synthetic complete medium (SDC), 30 deg PMID:30377286
- CAALFM_C304460WA: null, haploid, large-scale survey, synthetic complete medium (SDC), 30 deg PMID:30377286
- CAALFM_C304650WA: null, haploid, large-scale survey, synthetic complete medium (SDC), 30 deg PMID:30377286; null, heterozygous diploid, large-scale survey PMID:17604452
- CAALFM_C402620CA: null, haploid, large-scale survey, synthetic complete medium (SDC), 30 deg PMID:30377286
- CAALFM_CR10760CA: repressible, homozygous diploid, large-scale survey, under repressive conditions PMID:34764269; null, haploid, large-scale survey, synthetic complete medium (SDC), 30 deg PMID:30377286
- ARV1: repressible, homozygous diploid, large-scale survey, under repressive conditions PMID:34764269; null, homozygous diploid, classical genetics PMID:22142782; null, haploid, large-scale survey, synthetic complete medium (SDC), 30 deg PMID:30377286
- CAALFM_C404660CA: null, heterozygous diploid, large-scale survey PMID:17604452; null, haploid, large-scale survey, synthetic complete medium (SDC), 30 deg PMID:30377286
- CAALFM_C200410CA: null, heterozygous diploid, large-scale survey PMID:17604452
- CAALFM_C209560CA: null, haploid, large-scale survey, synthetic complete medium (SDC), 30 deg PMID:30377286; null, heterozygous diploid, large-scale survey PMID:17604452
- CAALFM_CR06260WA: null, haploid, large-scale survey, synthetic complete medium (SDC), 30 deg PMID:30377286; null, homozygous diploid, systematic mutation set PMID:20543849
- CAALFM_C306690CA (uncharacterized protein): null, haploid, large-scale survey, synthetic complete medium (SDC), 30 deg PMID:30377286
- CAALFM_C202820CA: null, haploid, large-scale survey, synthetic complete medium (SDC), 30 deg PMID:30377286
- ARP2: null, homozygous diploid, systematic mutation set PMID:20141603; null, heterozygous diploid, large-scale survey PMID:17604452; repressible, homozygous diploid, large-scale survey, under repressive conditions PMID:34764269; 2 more
- CAALFM_C113650CA: null, haploid, large-scale survey, synthetic complete medium (SDC), 30 deg PMID:30377286
- MDJ1: null, heterozygous diploid, large-scale survey PMID:17604452
- CAALFM_C107260CA (uncharacterized protein): null, heterozygous diploid, large-scale survey PMID:17604452
- CAALFM_C202110CA: null, haploid, large-scale survey, synthetic complete medium (SDC), 30 deg PMID:30377286
- ERG3: unspecified, unknown ploidy, classical genetics PMID:8980781; null, haploid, large-scale survey, synthetic complete medium (SDC), 30 deg PMID:30377286; null, homozygous diploid, classical genetics PMID:16127034; 7 more
- CAALFM_C401760WA: null, heterozygous diploid, large-scale survey PMID:17604452; null, haploid, large-scale survey, synthetic complete medium (SDC), 30 deg PMID:30377286
- CAALFM_C209570CA: null, haploid, large-scale survey, synthetic complete medium (SDC), 30 deg PMID:30377286; null, homozygous diploid, systematic mutation set PMID:20543849
- AUT7: null, heterozygous diploid, large-scale survey PMID:17604452; repressible, homozygous diploid, large-scale survey, under repressive conditions PMID:34764269; null, haploid, large-scale survey, synthetic complete medium (SDC), 30 deg PMID:30377286; 1 more
- NOP14: null, heterozygous diploid, large-scale survey PMID:17604452
- CNH1: null, heterozygous diploid, classical genetics PMID:10832630; null, heterozygous diploid, large-scale survey PMID:17604452; repressible, heterozygous diploid, large-scale survey, one allele is deleted and the other is placed under repressible Tet promoter PMID:14507372; 2 more
- CAALFM_CR10610CA: null, heterozygous diploid, large-scale survey PMID:17604452; null, haploid, large-scale survey, synthetic complete medium (SDC), 30 deg PMID:30377286
- CAALFM_C404020CA: null, haploid, large-scale survey, synthetic complete medium (SDC), 30 deg PMID:30377286
- CAALFM_C303190CA: null, heterozygous diploid, large-scale survey PMID:17604452
- CAALFM_C208830WA: null, haploid, large-scale survey, synthetic complete medium (SDC), 30 deg PMID:30377286; null, heterozygous diploid, large-scale survey PMID:17604452
- CAALFM_C210650WA: null, haploid, large-scale survey, synthetic complete medium (SDC), 30 deg PMID:30377286
- CAALFM_C102430CA (uncharacterized protein): null, haploid, large-scale survey, synthetic complete medium (SDC), 30 deg PMID:30377286; null, heterozygous diploid, large-scale survey PMID:17604452
- TERT: null, haploid, large-scale survey, synthetic complete medium (SDC), 30 deg PMID:30377286; null, heterozygous diploid, large-scale survey PMID:17604452; null, homozygous diploid, classical genetics PMID:16714448; 1 more
- CAALFM_CR08270WA: null, haploid, large-scale survey, synthetic complete medium (SDC), 30 deg PMID:30377286
- CAALFM_C604060WA: null, haploid, large-scale survey, synthetic complete medium (SDC), 30 deg PMID:30377286; null, heterozygous diploid, large-scale survey PMID:17604452
- CAALFM_C112820CA: null, heterozygous diploid, large-scale survey PMID:17604452
- CAALFM_C406450WA: null, haploid, large-scale survey, synthetic complete medium (SDC), 30 deg PMID:30377286; repressible, homozygous diploid, large-scale survey, under repressive conditions PMID:34764269
- CAALFM_CR06990WA (uncharacterized protein): null, haploid, large-scale survey, synthetic complete medium (SDC), 30 deg PMID:30377286
- CAALFM_C104980CA: null, heterozygous diploid, large-scale survey PMID:17604452; null, haploid, large-scale survey, synthetic complete medium (SDC), 30 deg PMID:30377286; null, homozygous diploid, classical genetics PMID:29727465
- FLO9: null, homozygous diploid, systematic mutation set PMID:20543849; null, haploid, large-scale survey, synthetic complete medium (SDC), 30 deg PMID:30377286; null, heterozygous diploid, large-scale survey PMID:17604452
- ARD: null, haploid, large-scale survey, synthetic complete medium (SDC), 30 deg PMID:30377286; null, homozygous diploid, classical genetics PMID:7768790
- CAALFM_C200840WA: null, heterozygous diploid, large-scale survey PMID:17604452
- CAALFM_CR06020WA: null, haploid, large-scale survey, synthetic complete medium (SDC), 30 deg PMID:30377286
- CAALFM_C602560WA: null, homozygous diploid, classical genetics PMID:21414038; null, haploid, large-scale survey, synthetic complete medium (SDC), 30 deg PMID:30377286
- CGT1: null, heterozygous diploid, classical genetics PMID:12477801; null, heterozygous diploid, large-scale survey PMID:17604452
- SPO22: null, haploid, large-scale survey, synthetic complete medium (SDC), 30 deg PMID:30377286; repressible, homozygous diploid, large-scale survey, under repressive conditions PMID:34764269
- CAALFM_C202750CA: null, haploid, large-scale survey, synthetic complete medium (SDC), 30 deg PMID:30377286
- ZCF11: null, homozygous diploid, classical genetics PMID:19779551; null, heterozygous diploid, large-scale survey PMID:17604452; null, haploid, large-scale survey, synthetic complete medium (SDC), 30 deg PMID:30377286
- MFA1: null, homozygous diploid, classical genetics PMID:17209123; null, haploid, large-scale survey, synthetic complete medium (SDC), 30 deg PMID:30377286
- CAALFM_C407200CA (putative lipid phosphatase): null, heterozygous diploid, large-scale survey PMID:17604452; null, haploid, large-scale survey, synthetic complete medium (SDC), 30 deg PMID:30377286
- CAALFM_C202190CA: null, haploid, large-scale survey, synthetic complete medium (SDC), 30 deg PMID:30377286
- CAALFM_C104970WA (translation initiation factor 3 subunit): null, haploid, large-scale survey, synthetic complete medium (SDC), 30 deg PMID:30377286; null, heterozygous diploid, large-scale survey PMID:17604452
- CAALFM_C505010WA (uncharacterized protein): null, haploid, large-scale survey, synthetic complete medium (SDC), 30 deg PMID:30377286
- GDH3: null, haploid, large-scale survey, synthetic complete medium (SDC), 30 deg PMID:30377286; null, homozygous diploid, classical genetics PMID:30992998
- GPM1: null, homozygous diploid, classical genetics PMID:17959597; null, heterozygous diploid, large-scale survey PMID:17604452
- CAALFM_C503970WA: null, haploid, large-scale survey, synthetic complete medium (SDC), 30 deg PMID:30377286
- CCH1: null, heterozygous diploid, large-scale survey PMID:17604452; null, haploid, large-scale survey, synthetic complete medium (SDC), 30 deg PMID:30377286; null, homozygous diploid, classical genetics PMID:17275302; 1 more
- NIF3: null, haploid, large-scale survey, synthetic complete medium (SDC), 30 deg PMID:30377286; null, heterozygous diploid, large-scale survey PMID:17604452
- UBR2: repressible, homozygous diploid, large-scale survey, under repressive conditions PMID:34764269; null, homozygous diploid, systematic mutation set PMID:20543849; null, heterozygous diploid, large-scale survey PMID:17604452; 1 more
- CAALFM_C305750CA: null, haploid, large-scale survey, synthetic complete medium (SDC), 30 deg PMID:30377286
- CAALFM_C112830CA: null, haploid, large-scale survey, synthetic complete medium (SDC), 30 deg PMID:30377286
- TFC4: null, heterozygous diploid, large-scale survey PMID:17604452
- SNF6: repressible, heterozygous diploid, classical genetics, repressible conditions (YPD+doxycycline) PMID:29152582; null, heterozygous diploid, large-scale survey PMID:17604452
- SUT1: null, haploid, large-scale survey, synthetic complete medium (SDC), 30 deg PMID:30377286
- FRP6: null, heterozygous diploid, large-scale survey PMID:17604452; null, haploid, large-scale survey, synthetic complete medium (SDC), 30 deg PMID:30377286
- CAALFM_C504990WA: null, heterozygous diploid, large-scale survey PMID:17604452
- CAALFM_C101180CA: null, haploid, large-scale survey, synthetic complete medium (SDC), 30 deg PMID:30377286
- SBA1: null, haploid, large-scale survey, synthetic complete medium (SDC), 30 deg PMID:30377286
- FLC1: null, haploid, large-scale survey, synthetic complete medium (SDC), 30 deg PMID:30377286; null, homozygous diploid, classical genetics PMID:16717099; null, homozygous diploid, classical genetics PMID:21414038
- CAALFM_C109310CA: null, haploid, large-scale survey, synthetic complete medium (SDC), 30 deg PMID:30377286
- CAALFM_C207760WA: null, haploid, large-scale survey, synthetic complete medium (SDC), 30 deg PMID:30377286
- MYO5: null, homozygous diploid, classical genetics PMID:22408227; null, homozygous diploid, classical genetics PMID:12455956; repressible, homozygous diploid, large-scale survey, under repressive conditions PMID:34764269
- CAALFM_C206990WA: null, haploid, large-scale survey, synthetic complete medium (SDC), 30 deg PMID:30377286
- CAALFM_CR01220WA: null, haploid, large-scale survey, synthetic complete medium (SDC), 30 deg PMID:30377286; null, heterozygous diploid, large-scale survey PMID:17604452
- CR_09050C_A: null, haploid, large-scale survey, synthetic complete medium (SDC), 30 deg PMID:30377286
- CAALFM_C603540WA: null, heterozygous diploid, large-scale survey PMID:17604452; null, haploid, large-scale survey, synthetic complete medium (SDC), 30 deg PMID:30377286
- CAALFM_C500160WA: null, haploid, large-scale survey, synthetic complete medium (SDC), 30 deg PMID:30377286; repressible, homozygous diploid, large-scale survey, under repressive conditions PMID:34764269
- CAALFM_C112750CA: null, heterozygous diploid, large-scale survey PMID:17604452
- RPN10: repressible, homozygous diploid, large-scale survey, under repressive conditions PMID:34764269; null, heterozygous diploid, large-scale survey PMID:17604452; null, haploid, large-scale survey, synthetic complete medium (SDC), 30 deg PMID:30377286
- PGA28: null, haploid, large-scale survey, synthetic complete medium (SDC), 30 deg PMID:30377286; repressible, homozygous diploid, large-scale survey, under repressive conditions PMID:34764269
- CAALFM_C201310WA: null, haploid, large-scale survey, synthetic complete medium (SDC), 30 deg PMID:30377286
- PMP5: null, homozygous diploid, classical genetics PMID:22438810; null, haploid, large-scale survey, synthetic complete medium (SDC), 30 deg PMID:30377286; null, homozygous diploid, classical genetics PMID:39342747
- SDD3: null, homozygous diploid, classical genetics PMID:39688394; null, haploid, large-scale survey, synthetic complete medium (SDC), 30 deg PMID:30377286; null, heterozygous diploid, large-scale survey PMID:17604452; 1 more
- CAALFM_C110920WA: null, heterozygous diploid, large-scale survey PMID:17604452
- RAS2: null, homozygous diploid, classical genetics PMID:36836315; null, haploid, large-scale survey, synthetic complete medium (SDC), 30 deg PMID:30377286
- CAALFM_C603240WA: null, heterozygous diploid, large-scale survey PMID:17604452; null, haploid, large-scale survey, synthetic complete medium (SDC), 30 deg PMID:30377286
- MSH2: null, homozygous diploid, classical genetics PMID:17965250; null, haploid, large-scale survey, synthetic complete medium (SDC), 30 deg PMID:30377286
- CAALFM_C700770WA: null, haploid, large-scale survey, synthetic complete medium (SDC), 30 deg PMID:30377286
- CWT1: null, haploid, large-scale survey, synthetic complete medium (SDC), 30 deg PMID:30377286; null, homozygous diploid, classical genetics PMID:22073120; null, homozygous diploid, classical genetics PMID:13129622; 1 more
- CAALFM_C201930CA: null, haploid, large-scale survey, synthetic complete medium (SDC), 30 deg PMID:30377286; null, homozygous diploid, systematic mutation set PMID:14663094
- NAA20: null, haploid, large-scale survey, synthetic complete medium (SDC), 30 deg PMID:30377286; null, heterozygous diploid, large-scale survey PMID:17604452; repressible, homozygous diploid, large-scale survey, under repressive conditions PMID:34764269
- CAALFM_C301680CA: null, homozygous diploid, classical genetics PMID:23572557; null, haploid, large-scale survey, synthetic complete medium (SDC), 30 deg PMID:30377286
- STE23: repressible, homozygous diploid, large-scale survey, under repressive conditions PMID:34764269; null, heterozygous diploid, large-scale survey PMID:17604452; null, haploid, large-scale survey, synthetic complete medium (SDC), 30 deg PMID:30377286
- RPL3: null, heterozygous diploid, large-scale survey PMID:17604452
- TRS33: null, haploid, large-scale survey, synthetic complete medium (SDC), 30 deg PMID:30377286
- CAALFM_C103270WA: null, haploid, large-scale survey, synthetic complete medium (SDC), 30 deg PMID:30377286
- SOX2: null, haploid, large-scale survey, synthetic complete medium (SDC), 30 deg PMID:30377286; null, heterozygous diploid, large-scale survey PMID:17604452; null, homozygous diploid, systematic mutation set PMID:20543849
- CAALFM_C503930CA: null, haploid, large-scale survey, synthetic complete medium (SDC), 30 deg PMID:30377286; null, heterozygous diploid, large-scale survey PMID:17604452
- CAALFM_C302040CA: null, haploid, large-scale survey, synthetic complete medium (SDC), 30 deg PMID:30377286
- PGA1: null, haploid, large-scale survey, synthetic complete medium (SDC), 30 deg PMID:30377286; repressible, homozygous diploid, large-scale survey, under repressive conditions PMID:34764269; null, homozygous diploid, classical genetics PMID:20406396
- ALG7 (UDP-N-acetylglucosamine--dolichyl-phosphate N-acetylglucosaminephosphotransferase): null, heterozygous diploid, large-scale survey PMID:17604452
- XKS1: null, haploid, large-scale survey, synthetic complete medium (SDC), 30 deg PMID:30377286
- CAALFM_C105520WA: null, haploid, large-scale survey, synthetic complete medium (SDC), 30 deg PMID:30377286
- CAALFM_C602200CA: null, haploid, large-scale survey, synthetic complete medium (SDC), 30 deg PMID:30377286
- PHO100: null, homozygous diploid, classical genetics, URA-blaster technique, with URA3 integrated at RPS1 PMID:19151328; null, haploid, large-scale survey, synthetic complete medium (SDC), 30 deg PMID:30377286; null, heterozygous diploid, classical genetics PMID:19151328; 2 more
- SLP3: null, homozygous diploid, classical genetics PMID:29389961; null, heterozygous diploid, large-scale survey PMID:17604452; null, haploid, large-scale survey, synthetic complete medium (SDC), 30 deg PMID:30377286
- GAP5: null, heterozygous diploid, large-scale survey PMID:17604452; null, haploid, large-scale survey, synthetic complete medium (SDC), 30 deg PMID:30377286; null, homozygous diploid, classical genetics PMID:28028545
- SPT7: null, haploid, large-scale survey, synthetic complete medium (SDC), 30 deg PMID:30377286; null, homozygous diploid, classical genetics PMID:35350439; null, heterozygous diploid, large-scale survey PMID:17604452
- CAALFM_CR01440CA: null, haploid, large-scale survey, synthetic complete medium (SDC), 30 deg PMID:30377286
- NUO1: null, homozygous diploid, systematic mutation set PMID:20543849; null, haploid, large-scale survey, synthetic complete medium (SDC), 30 deg PMID:30377286
- POP4: null, heterozygous diploid, large-scale survey PMID:17604452
- SMC1: null, heterozygous diploid, large-scale survey PMID:17604452
- GOA1 (Goa1p): null, homozygous diploid, classical genetics PMID:31239372; null, haploid, large-scale survey, synthetic complete medium (SDC), 30 deg PMID:30377286; null, homozygous diploid, systematic mutation set PMID:14663094
- RAD18: null, homozygous diploid, systematic mutation set PMID:15964282; null, homozygous diploid, systematic mutation set PMID:20543849; null, haploid, large-scale survey, synthetic complete medium (SDC), 30 deg PMID:30377286
- CAALFM_C604400WA: null, haploid, large-scale survey, synthetic complete medium (SDC), 30 deg PMID:30377286

Genes whose perturbation gives this phenotype: null, heterozygous diploid, large-scale survey (5):
ABC1, CAALFM_CR03930CA, CTA8, MAS1, ZWF1
